Set: Cinchocaine
Species: Homo sapiens
Database: Harmonizome dataset DrugBank Drug Targets
Description: A monocarboxylic acid amide that is the 2-(diethylamino)ethyl amide of 2-butoxyquinoline-4-carboxylic acid. One of the most potent and toxic of the long-acting local anesthetics, its parenteral use was restricted to spinal anesthesia. It is now generally only used (usually as the hydrochloride) in creams and ointments and in suppositories for temporary relief of pain and itching associated with skin and anorectal conditions. (Chemical Entities of Biological Interest Ontology, CHEBI_247956)
Link: http://www.drugbank.ca/drugs/DB00527
Set type: drug
Association: protein-drug associations by manual literature curation
Measurement: association by literature curation

Genes (4):
BCHE, CALM1, SCN10A, SCN5A
